# PHF2 (PHD finger protein 2)

Organism: Homo sapiens
Source: ChIP-Atlas target genes
Method: ChIP-seq peaks within 5 kb of the transcription start site, averaged over public experiments; at most 1,000 genes are listed

Genes ranked by mean peak score (1000):
MAMDC2, DERA, GCNT1, PIK3R3, GGT7, ACSS2, SAMD8, DUSP13B, IMPA1, C2orf42, WDFY2, SPATA17, GPATCH2, SRSF7, CDKN2B, NGB, USP45, PMAIP1, AZIN1, TGDS, CSRNP2, HSDL2, GSTK1, JMJD7-PLA2G4B, JMJD7,
BBS7, SCML1, HM13, BCKDHB, SPDL1, NDFIP2, PAQR3, PABPC1, FOCAD, TBC1D31, TSC22D1, ZFYVE16, RBM6, CHMP4B, SRSF5, FRG2, CALM1, TAF12, RNF139, TMEM184C, DNAJC25-GNG10, DNAJC25, PRRG2, NOSIP, RNF34,
PROCR, CEMIP2, MTMR3, INTS6, CABIN1, ZNF468, RSRP1, FER, CDC42SE2, RELL1, ZNF227, ALG6, RASA1, PNP, OPN3, CHML, MAP2K7, PTPRK, CTNND1, VCL, ZBED8, STK17B, TMEM267, STK38L, RAB18,
JPT1, FAM177A1, SLC35A1, SEC31A, PHLDA2, ATP23, TUBA1B, STXBP3, NT5DC3, PITRM1, LGMN, FBF1, DPH5, CCS, CCDC87, GTF2H5, TXNRD1, HLA-E, WSB1, IDS, LUZP1, ID1, SIKE1, PPFIBP1, PCK2,
NRL, MKNK1, GTF2A1, CDC6, TANK, ATP5PO, KLHL20, EFHD2, SRSF2, MFSD11, PGM2, STARD13, TBL2, SPTAN1, PRDX1, YWHAG, FARP2, ZW10, SPRING1, RNFT2, RNF14, SACK1D, DDX19B, CTSC, AARS1,
TMEM18, MBD1, GTF3C2, GPHRB, TMEM242, CST3, PAK1, LGALS3, IER3, FLOT1, HSD17B12, HERPUD1, PLSCR1, ZNG1F, ZNG1E, ZNG1C, ZNF148, TSTD3P, TMSB10, TP53RK, SLC13A3, NAE1, CDC42EP3, ARL14EP, TRAFD1,
THAP9, SLC8B1, SLC35F5, RPS3, RPAP2, GLMN, CTBS, CDKN1A, CD55, SPTSSA, PIKFYVE, HYCC1, C1QTNF6, B2M, PRNP, DTD2, C11orf65, ASL, SOAT1, CPT1B, CHKB, ANGEL2, ZNF91, TEP1, SESN2,
PLK2, GLCE, ZNF408, FLNB, ARHGAP1, ANKRD50, ZNF675, ZNF248, SAP18, KLHL27, BZW2, ANKMY2, LRRC57, LIPA, HAUS2, FOS, AUNIP, SLC4A7, RPL34, RAB22A, NASP, KANSL2, FAM234A, CYCS, C6orf62,
ADIPOR2, VPS13B, RMND1, NRBF2, DCPH1, RIDA, POP1, STK17A, RARS1, RAD52, MICU1, EHD2, TM4SF1, PRPF39, SLC3A2, MTHFD2, ESYT2, CDK12, TPST1, SDC4, RPUSD3, NOMO3, NOMO2, NBPF1, MTCH2,
HMGCR, TATDN1, SRSF10, RIC1, P4HA1, NDUFB9, ERN1, CIMIP6, ATP5F1B, XRCC4, USP8, TNIP2, TMEM167A, STOM, RND3, RGS3, NXN, MYO10, LTA4H, UBE2G1, STX6, SLC31A2, RELT, ATAD2, USP33,
TFRC, SFPQ, PKM, GAN, DENND10, POLR3D, NDUFA12, GPHRA, ZNF627, ZC3H13, UBAP2, GTF3C6, TIPIN, MTMR2, ZNF699, ZNF546, TSGA10, TNFRSF10D, SYPL1, EPB41L2, C2orf15, ZNF92, ZFAND5, TIMMDC1, PIK3R1,
DESI2, CRYBG3, CDKN3, TMEM209, STK3, SSMEM1, RLF, PLEKHO2, LNPK, DDX60L, CYB5R4, ZNF23, PCIF1, MKNK2, LY6G6F-LY6G6D, LY6G6F, ABHD16A, ZNF487, SNRPB, RIF1, PAPSS1, KDM4A, ZNF83, RABGEF1, GNAI2,
DLX1, BTBD10, AFF4, UBASH3B, THOC3, TBC1D7-LOC100130357, TBC1D7, KLHL8, HIBADH, ERCC6L2, ALDH9A1, ABHD3, TNPO1, SSB, SDHAF4, RPL17-C18orf32, RPL17, OSR2, MTX2, BUB1B, SMTN, SFN, PDLIM5, MKRN2OS, MKRN2,
EMP1, RINT1, FAM227B, DTWD1, TTC3, PIGP, MTRES1, LDHA, FNBP1L, C5orf24, ADAT1, ZNFX1, TRNAU1AP, SERP1, SEMA3C, RBM28, PTPDC1, NOTCH2, EIF2A, COTL1, LRRFIP2, FUS, EML4, COMMD6, UBE2D1,
SOX13, SEC22B, RPS6KB2, ITGAV, IFNAR2, ZBED11, DDX5, BICRA, ARL13B, TIAM1, STAU1, RGS10, MFSD8, LSM10, DHCR24, CDC37L1, ARL6IP1, ABHD18, TMEM116, PSMD4, ERP29, ADCK5, UCHL3, TMEM263, TMED5,
QSOX1, MARCHF6, ENDOD1, DYNC1H1, CCDC18, TARS3, STIL, SETDB2, EEF1AKMT1, DDX27, CAB39L, ZNF280C, RMDN1, PWWP2A, PELI1, PCGF5, FTL, C6orf89, UACA, TFCP2, SLC30A9, PDSS2, H3-3A, CAVIN1, TNFAIP8,
TMEM138, PRMT2, PAPOLG, CYB561A3, ATOX1, SPECC1L, SLC25A32, PSMD8, PEDS1-UBE2V1, PEDS1, NXF1, DYRK2, DCAF13, TMOD3, TANC1, NFKBIZ, ETFRF1, CYB5B, COMMD3-BMI1, COMMD3, DNAI7, BMI1, TXN, STK38, RAPGEF6,
POR, NUP58, FRS2, ATRN, STARD5, SELENOI, PPP2R1B, KLHDC2, HEXB, FSCN1, CCDC7, ADGRF3, TPX2, SACM1L, PSMD9, NABP1, HPD, EHD4, XPC, UNC13B, TRAPPC6B, PNN, METTL16, LSM3, KCTD2,
JUN, ATP5PD, TMF1, LRIF1, INTS8, CD59, VPS52, RPS18, PSPC1, POLR1E, PIAS3, NUDT4B, MYLIP, BAK1, B3GALT4, ACO1, SLFN5, RAD54B, MIGA2, CAPNS1, ANXA4, TMTC3, SPTY2D1, S100A11, RHBDD2,
RDH11, POLG, MALT1, IFNAR1, HSPB1, EHD1, CSGALNACT2, CEP290, ZBED5, RPL27A, PPARD, CD58, BTRC, ACLY, GADD45B, FZD6, PABIR3, PABIR2, ETHE1, AP2S1, EID1, DBI, COX8A, C2orf76, PTGER4,
MT1E, GMEB2, COMMD1, CCT4, ATP5MF-PTCD1, ATP5MF, NHERF1, RPS20, MANBAL, ACTN4, ACER3, SEPHS2, SAMHD1, RPL13A, IFRD1, ENOSF1, XRRA1, SPCS2, RPLP1, PIP4P2, PHLDB3, PDXDC1, ITPRIPL2, GALK2, DSTYK,
DIAPH3, CD82, ANO10, ABI1, ABHD5, UTP6, STYX, SMC6, SCFD1, RPL31, LEO1, INTS13, GEN1, FGFR1OP2, CDK8, ATP10D, ZNF302, SREBF1, NCOA3, MALSU1, CMTM6, CLIC4, USPL1, TMEM181, SMARCB1,
PLOD1, IDH1, HMGB1, HIF1A, HERC3, GOPC, DDI2, ZNF658, TPD52, RPS6, RNF6, RAB6A, RAB21, PCSK9, USP20, UGDH, PHACTR2, IER5L, CFAP20DC, C9orf78, ATP5F1A, SEH1L, PYURF, PIGY, ITPRID2,
CDCA7L, ARHGAP18, VRK2, TPD52L2, SIK2, SCARB1, PPP3CB, PAM16, PALM2AKAP2, MYH9, FBXO22, DNM1L, ABHD16B, TUBG1, RETREG3, NARS2, KLHL15, EPM2A, COPB2, ANKRD46, UBE2C, SUPT20H, SUMF2, SNRNP48, SND1,
MELK, HSPH1, ESYT1, USP48, TXNL4B, TRIP6, TRIM59, SNX6, RNF13, PRPF4, MBD4, LRPAP1, IFT122, DHX38, CSTB, CHCHD3, CHAMP1, CDC26, C21orf91, ANKRD13C, ZCCHC9, VASP, TOR3A, SERINC5, RPL6,
RIOX1, PTGR2, PLGRKT, NMT2, IRAK2, DYNLL1, COX6B1, XKR9, TACC1, SYT11, SRRM1, RPL10A, POLK, PLAUR, NANS, LACTB2, ITPR2, GON4L, FMNL2, ERMP1, EGLN3, DPY30, CERT1, ATP1B1, VPS29,
TAX1BP3, SF3A1, RAD9B, POLB, PLK3, NANP, LUC7L2, IMPACT, H3-3B, GRHPR, GADD45A, EMC6, CUTC, CPLANE1, COX15, CCDC157, ARHGEF7, ZNF484, TTC21B, TMEM70, RPL27, PSMD5, IFT81, ELOC, DNAJC13,
DGKH, CRLF3, CETN3, WDR81, WASHC4, USO1, RAB5IF, PYCR2, PRKAR2A, PPIC, PLAG1, PDCD11, IMPA2, FGD4, CHERP, CHCHD7, ATP5MK, ADAM22, ZNF770, UBB, TRPC1, FASTKD4, SOCS3, SDCBP, RRP1B,
RNF141, MYL6, KATNBL1, ITCH, HSF2BP, BIRC6, THAP10, TEX30, SH3RF1, SC5D, LRRC49, GLG1, FRYL, TSLIG3A, EXOC1, CNIH1, ARMC8, AHR, USP53, SNU13, PTER, OAT, NUP62, KIF21A, IQGAP1,
IL4I1, ATF5, ZNF672, ZNF621, ZNF143, UGCG, RC3H2, BASP1, BAG2, ACTR8, RPL35A, DRC9, FDXR, FASTKD1, DNAJC10, CLASP2, CCNB2, BLCAP, ZNF18, UBXN4, UBQLN2, TNFRSF12A, THOC6, SRI, SHOC2,
PSMG2, PSME3, HCFC1R1, GRAMD2B, CLDN6, C9orf85, BBIP1, AOPEP, ADK, ABHD17B, VEZT, USP40, TP53BP2, TANGO6, RPL32, MTFMT, MINDY2, FIGN, FGD6, COG3, CLDND1, CEP83, ARGLU1, ANKRD26, TMSB4X,
RPS15, HSPA1L, HSPA1A, GTF2H2C_2, GTF2H2C, EPS8, CTNNAL1, CEBPB, CCDC112, ZNF235, TRIM36, SLC30A6, SKP1, PEX19, MTHFS, MPZL1, KIAA1958, HSPA1B, GID8, DIDO1, CNIH4, HSDL2-AS1, BSG, AVPI1, ARL2BP,
STARD7, SLC1A5, RETSAT, RBBP9, OIP5, NUSAP1, EEF1E1, E2F7, CRADD, BCAP29, ASCC3, ZNF254, ZC3H8, VKORC1, TRIM24, PTBP3, PEX3, OSMR, HERC4, COX5A, CNPY2, ADAT2, ABCC10, SYNJ1, STAM,
SLC18B1, NAP1L1, MYH7B, MTMR10, GSS, GRB2, C19orf48P, TRUB1, TRAK2, STRADB, OSBPL8, NPTN, COXFA4, NDEL1, GSR, FNDC3A, DDX19A, CEBPD, ARHGAP39, ZNF706, TTC4, RXYLT1, PIGF, H1-2, CRIPT,
XRN2, TNFRSF21, SOCS1, CCDC134, CALM2, ANTXR2, ACAP2, SRGAP1, SLC37A4, SH3TC1, RBM34, SLC71A1, IL6ST, CGB7, BTBD3, ATF3, ARFGEF2, AHCY, ADGRE2, TVP23C, TIPARP, SMIM14, SGK1, RHBDF2, RBM25,
PGBD4, NOMO1, SLC71A2, EMC7, CORO1C, ATP5F1E, ZC3H10, TRMT5, TOB1, THOC5, SLC38A6, RPL41, PSMB5, PIGX, PHOSPHO2, NT5C2, NOTCH2NLC, FBXL13, DYNLL2, DPYD, CEP19, CFAP210, C8orf76, ARMC10, ZBTB37,
TXNRD3, TPCN1, TNFSF9, STAT3, SLC31A1, SLC16A1, RC3H1, PLPP1, PDCD6IP, PCYT1A, NDUFC2-KCTD14, NDUFC2, ITM2B, DRC10, FKBP15, ERO1B, DCP1A, AFF1, VPS26A, TPST2, SAE1, PIK3CB, PIK3C2A, MRPL54, MED4,
LANCL1, GSTP1, FAM241A, F2RL1, EIF4G2, DST, CPS1, CCDC88A, ASH2L, APBA3, ZNF697, STRADA, SRSF6, PCNA, PAK2, OGFOD1, NUDT21, NUDT18, MYO1B, MLKL, FHL2, EIF2AK1, DYNC2I2, CHD8, ATAD1,
ZDHHC13, STK4, RMC1, NOL7, IQCH, HECTD2, FKBP1A, EBPL, DCBLD2, BAG3, ASH1L, ADH5, AAGAB, ZNF430, NOAZFP, ZFP36, ZCCHC17, WHAMM, THSD1, STX10, STMN1, SNRNP40, SLC7A6, PHF14, NCSTN,
MCC, IER2, FSD2, DNAJC27, COPA, CBR1, ATAD2B, TOP1, SPESP1, RIOK2, RAP1GDS1, PIP4K2A, NOX5, LAMP2, CCDC14, ARF4, AMMECR1, ADSS2, ACTR2, ZNF28, TIMM44, SNX21, LRRC8E, JMJD1C, GNA13
